Set: IgA glomerulonephritis
Species: Homo sapiens
Database: Enrichr library Jensen DISEASES
Set type: genes associated with a disease
Resource: http://diseases.jensenlab.org/

Genes (9):
F8WER4, HLA-DQB1, MTMR3, TNFSF12, HLA-DRB1, ACOXL, HLA-A, DEFA1, TNFSF13
